# hsa-miR-4638-3p

Organism: Homo sapiens
Source: Harmonizome dataset TargetScan Predicted Nonconserved microRNA Targets
Set type: microRNA
Association: target gene-microRNA associations predicted using nonconserved miRNA seed sequences
Measurement: association by computational motif search

Genes (320):
ALCAM, ADD3, ANK3, QKI, KNG1, TMEM207, HOXD1, PALB2, FTSJ1, SURF6, ACY3, NT5DC1, AKR7L, EDRF1, IGFBP4, NLRP9, AK9, LPCAT2, DISC1, ZNF674, PAK3, CALHM4, TAF2, YIPF7, CHORDC1,
SUN3, FAM8A1, TBCK, SAA2, KMT5B, MAN2B2, NAAA, TRIM34, CLHC1, HJURP, EXOC8, POMGNT1, NADK, VPS13C, TRIM6-TRIM34, SKA2, KRT25, WDR17, RDH11, RAB39A, DGCR8, PLEKHS1, PLIN3, ANKRD40, THAP4,
HILPDA, DDX47, GALNT3, INHBA, TMEM52B, MTRF1L, SETD3, THSD7A, BCL2L11, ATF3, ARPP21, CCDC144NL, MYO3B, ZXDC, USP6, ETNPPL, SLFN13, RIC1, CEP76, SLC1A2, LOC100129636, BCAS4, ARHGAP18, BACE1, USP32,
ACVR2B, EXOSC4, DCUN1D5, NYNRIN, SLC17A4, POLR2G, NEIL2, TAPT1, GPRASP2, SLC26A8, ITIH5, ARMCX5-GPRASP2, NUDT19, SLFN11, NYAP2, IL21R, CTSH, TBC1D20, PRR23B, TRAK1, TGFBR3, CCDC73, PHACTR1, PML, RAB6C,
PRKAG3, RAB6D, SULF2, LSG1, MBOAT7, PAG1, PLA2G4C, OAS1, GLOD4, AADACL3, ATM, AMD1, GPATCH4, URB2, PLEKHM3, AKR1C2, NUP62CL, KHK, KCNC3, FZD2, HLA-DOB, PODXL, ITPRID2, GPKOW, PHF8,
TBX3, DEK, ZBTB21, CYTH3, PGR, KRTAP11-1, FAM171A1, FBXW11, JADE3, RUSC2, MARCHF6, ANO7, CCDC82, KLHL3, EZH1, P4HB, BAZ1A, TRIL, GMPPA, TIPE1, SPRED2, CD209, NAA15, LSMEM2, KIF1B,
RIOK1, GSTO2, SIN3A, NCAPG, SIRT6, SLC7A7, D2HGDH, PAQR8, PTGDR, GSTA4, NOS3, MSR1, CPEB1, FRS2, LPAR5, POM121L12, CERT1, GPD1, CACNA1D, RBMS2, PDE10A, SLC60A1, ZNF581, PRMT5, DDI1,
ZNF343, FRMD1, KLF8, MYBPH, POLA2, PROK1, PPAT, UPP2, ENTR1, TMPPE, TNFSF13, GEN1, RBFA, ZNF280C, VAT1L, CRHR1, HRH4, C2CD2, TUFT1, NDFIP2, GAL3ST3, FEM1A, WNT5B, APLP2, TRMT10A,
SNX10, PVR, NOL9, STARD13, MON1B, SCHIP1, IQCJ-SCHIP1, ANKUB1, PXYLP1, KCNN3, KRTAP17-1, PRKAR1A, EFS, ERI3, ARHGEF26, PADI3, FBN3, TRIB1, DKK3, PI4K2A, FZR1, TBC1D30, TMEM200A, SARAF, ZSCAN30,
CLCN5, TNFAIP8, NGFR, NT5E, TULP4, SKP1, GSK3B, CACNB2, YEATS4, SNHG28, NALCN, FRYL, HNRNPU, PHAX, RIMS4, NR2C2AP, DIPK2B, CHMP7, SLA, CALCB, TMCO6, AGXT2, TSLP, ABCB9, UGT3A2,
TMEM41A, PAXBP1, PSMD1, RAB3D, ARHGAP42, MMP13, CAB39L, AAMP, SERPINE2, USP53, TANK, IMPA1, ACTBL2, TNFSF12-TNFSF13, PTK2, ATP9A, RPP30, KYNU, DAZ4, TCHP, DAZ2, KYAT1, DAZ3, DMD, SECISBP2L,
ARL8B, NPM1, ASB14, GPC4, TSC22D2, IFT22, USB1, GSAP, DEDD2, PSMA8, CDK8, ETS2, TMEM221, ADCYAP1R1, DAZ1, IL36B, PTEN, PIK3R5, RAB29, SLC49A4, MFAP5, PRH2, FUNDC2, MMP15, LOXL2,
TYR, GPX6, CAPN14, BGN, TTC31, SERINC5, CCK, SOX4, TACR1, OXNAD1, NCLN, DAZL, ZIC3, LCA5, RAB40B, SPP1, TMEM45B, STING1, SYNRG, EML4

Link: http://www.targetscan.org/cgi-bin/targetscan/vert_70/targetscan.cgi?mirg=hsa-miR-4638-3p
